Organism: Homo sapiens
Source: Enrichr library lncHUB lncRNA Co-Expression
Set type: genes whose expression correlates most with the named gene across public RNA-seq samples
Resource: https://amp.pharm.mssm.edu/lnchub/

Genes (100):
- ZNF808 (zinc finger protein 808)
- MPHOSPH9 (M-phase phosphoprotein 9)
- ZEB2 (zinc finger E-box binding homeobox 2)
- CLEC12A (C-type lectin domain family 12 member A)
- KMT2A (lysine methyltransferase 2A)
- SPDYE1 (speedy/RINGO cell cycle regulator family member E1)
- SIRPB2 (signal regulatory protein beta 2)
- SMG1 (SMG1 nonsense mediated mRNA decay associated PI3K related kinase)
- CARD8 (caspase recruitment domain family member 8)
- ATM (ATM serine/threonine kinase)
- RC3H1 (ring finger and CCCH-type domains 1)
- NAIP (NLR family apoptosis inhibitory protein)
- NCKAP1L (NCK associated protein 1 like)
- ANKRD44 (ankyrin repeat domain 44)
- ANKRD36 (ankyrin repeat domain 36)
- REL (REL proto-oncogene, NF-kB subunit)
- ATG16L2 (autophagy related 16 like 2)
- TSSK4 (testis specific serine kinase 4)
- LRRC37A (leucine rich repeat containing 37A)
- RASGRP4 (RAS guanyl releasing protein 4)
- MYCBP2 (MYC binding protein 2)
- ITGA4 (integrin subunit alpha 4)
- ATAD2B (ATPase family AAA domain containing 2B)
- AGO3 (argonaute RISC catalytic component 3)
- SPDYE2B (speedy/RINGO cell cycle regulator family member E2B)
- SPDYE2 (speedy/RINGO cell cycle regulator family member E2)
- BAZ2B (bromodomain adjacent to zinc finger domain 2B)
- NPIPB8 (nuclear pore complex interacting protein family member B8)
- TAS2R43 (taste 2 receptor member 43)
- PEAK3 (PEAK family member 3)
- ADGRE2 (adhesion G protein-coupled receptor E2)
- TET2 (tet methylcytosine dioxygenase 2)
- CCDC200 (coiled-coil domain containing 200)
- TNRC6B (trinucleotide repeat containing adaptor 6B)
- VPS13C (vacuolar protein sorting 13 homolog C)
- GAPT (GRB2 binding adaptor protein, transmembrane)
- USP15 (ubiquitin specific peptidase 15)
- SPDYE5 (speedy/RINGO cell cycle regulator family member E5)
- SPDYE6 (speedy/RINGO cell cycle regulator family member E6)
- HACD4 (3-hydroxyacyl-CoA dehydratase 4)
- ARL17B (ARF like GTPase 17B)
- PIK3CG (phosphatidylinositol-4,5-bisphosphate 3-kinase catalytic subunit gamma)
- ZNF852 (zinc finger protein 852)
- AGO4 (argonaute RISC component 4)
- HELB (DNA helicase B)
- MYO1F (myosin IF)
- HELZ (helicase with zinc finger)
- GPR52 (G protein-coupled receptor 52)
- ARID1B (AT-rich interaction domain 1B)
- PHIP (PHIP subunit of CUL4-Ring ligase complex)
- NPIPB5 (nuclear pore complex interacting protein family member B5)
- SPDYE21 (speedy/RINGO cell cycle regulator family member E21)
- ANKAR (ankyrin and armadillo repeat containing)
- GAB3 (GRB2 associated binding protein 3)
- TMPPE (transmembrane protein with metallophosphoesterase domain)
- ZMYM6 (zinc finger MYM-type containing 6)
- PIKFYVE (phosphoinositide kinase, FYVE-type zinc finger containing)
- TAS2R19 (taste 2 receptor member 19)
- TMEM71 (transmembrane protein 71)
- TAS2R46 (taste 2 receptor member 46)
- ARRDC5 (arrestin domain containing 5)
- NPIPB9 (nuclear pore complex interacting protein family member B9)
- SPDYE16 (speedy/RINGO cell cycle regulator family member E16)
- CD33 (CD33 molecule)
- RSKR (ribosomal protein S6 kinase related)
- C11orf65 (chromosome 11 open reading frame 65)
- CD160 (CD160 molecule)
- SHPRH (SNF2 histone linker PHD RING helicase)
- SUMO4 (small ubiquitin like modifier 4)
- ATXN3 (ataxin 3)
- IRAK3 (interleukin 1 receptor associated kinase 3)
- LILRA1 (leukocyte immunoglobulin like receptor A1)
- EBLN2 (endogenous Bornavirus like nucleoprotein 2)
- ATP8B4 (ATPase phospholipid transporting 8B4 (putative))
- C11orf21 (chromosome 11 open reading frame 21)
- POU5F2 (POU domain class 5, transcription factor 2)
- CNTRL (centriolin)
- LRRC37A2 (leucine rich repeat containing 37 member A2)
- TAS2R30 (taste 2 receptor member 30)
- KMT2C (lysine methyltransferase 2C)
- S100Z (S100 calcium binding protein Z)
- MDM4 (MDM4 regulator of p53)
- ANKRD36B (ankyrin repeat domain 36B)
- NKTR (natural killer cell triggering receptor)
- BTBD18 (BTB domain containing 18)
- OCLM
- SPDYE9 (speedy/RINGO cell cycle regulator family member E9)
- MIS18BP1 (MIS18 binding protein 1)
- EVI2B (ecotropic viral integration site 2B)
- GCNT7 (glucosaminyl (N-acetyl) transferase family member 7)
- ARL17A (ARF like GTPase 17A)
- BIN2 (bridging integrator 2)
- IKZF1 (IKAROS family zinc finger 1)
- SPATA31G1 (SPATA31 subfamily G member 1)
- RGS18 (regulator of G protein signaling 18)
- DOCK2 (dedicator of cytokinesis 2)
- INO80D (INO80 complex subunit D)
- DOCK8 (dedicator of cytokinesis 8)
- WDFY2 (WD repeat and FYVE domain containing 2)
- NUTM2G (NUT family member 2G)

Gene set: ANKRD44-IT1
